# GO0030992 intraflagellar transport particle b

Organism: Homo sapiens
Source: miEAA, miRWalk GO mature

microRNAs (5):
hsa-miR-103a-3p hsa-miR-155-5p hsa-miR-1-3p hsa-miR-16-5p hsa-miR-335-5p
